mmu00740 Riboflavin metabolism
Mus musculus, miEAA, miRWalk Pathways mature

microRNAs (9):
mmu-miR-136-5p, mmu-miR-190a-5p, mmu-miR-324-3p, mmu-miR-30e-5p, mmu-miR-26a-5p, mmu-miR-124-3p, mmu-miR-297a-5p, mmu-miR-223-3p, mmu-miR-301b-3p
